macrophage differentiation
Homo sapiens, Harmonizome dataset GO Biological Process Annotations

The process in which a relatively unspecialized monocyte acquires the specialized features of a macrophage. (Gene Ontology, GO_0030225)

Link: http://amigo.geneontology.org/amigo/term/GO:0030225
Set type: biological process
Association: gene-biological process associations from curated gene annotations
Measurement: association by literature curation

Genes (15):
- GAB3 (GRB2 associated binding protein 3)
- BMP4 (bone morphogenetic protein 4)
- CEBPA (CCAAT enhancer binding protein alpha)
- CSF1R (colony stimulating factor 1 receptor)
- IL31RA (interleukin 31 receptor A)
- SPI1 (Spi-1 proto-oncogene)
- NKX2-3 (NK2 homeobox 3)
- MMP9 (matrix metallopeptidase 9)
- PARP1 (poly(ADP-ribose) polymerase 1)
- CASP8 (caspase 8)
- CDC42 (cell division cycle 42)
- CEBPE (CCAAT enhancer binding protein epsilon)
- L3MBTL3 (L3MBTL histone methyl-lysine binding protein 3)
- VEGFA (vascular endothelial growth factor A)
- CSF1 (colony stimulating factor 1)
